Organism: Homo sapiens
Source: miEAA, HMDD precursor

microRNAs (4):
- hsa-mir-126
- hsa-mir-1976
- hsa-mir-520f
- hsa-mir-873

microRNA set: Johne Disease
